Organism: Macaca mulatta
Source: Gene Ontology annotations
Aspect: molecular function
Evidence codes: IEA electronic annotation

Genes annotated directly (1):
- LHCGR: enables, IEA

GO term: choriogonadotropin hormone receptor activity
Combining with the choriogonadotropin hormone to initiate a change in cell activity.
Identifier: GO:0035472
Synonyms: CG receptor activity; chorio-gonadotrophin receptor activity; chorionic gonadotropin hormone receptor
Parent terms: is a G protein-coupled receptor activity; is a protein-hormone receptor activity
